Organism: Homo sapiens
Source: Harmonizome dataset PFOCR Pathway Figure Associations 2024
Set type: pathway
Association: protein-pathway associations extracted from figures in published literature
Measurement: association by literature curation

Genes (11):
- MMP1 (matrix metallopeptidase 1)
- ACAN (aggrecan)
- SOX4 (SRY-box transcription factor 4)
- CTNNB1 (catenin beta 1)
- TIMP2 (TIMP metallopeptidase inhibitor 2)
- SRC (SRC proto-oncogene, non-receptor tyrosine kinase)
- CS (citrate synthase)
- MTOR (mechanistic target of rapamycin kinase)
- CCN2 (cellular communication network factor 2)
- RHO (rhodopsin)
- VEGFA (vascular endothelial growth factor A)

Gene list: PMC11061361__F3
LIPUS regulates chondrocyte function via multiple pathways (Pathway Figure Optical Character Recognition, )
Study: PMC11061361
Link: https://pfocr.wikipathways.org/figures/PMC11061361__F3.html
